Compound: lorpucitinib
Species: Homo sapiens
Database: Probes & Drugs

Targets (4):
- JAK1 (Janus kinase 1): biochemical pActivity 6.93
- JAK2 (Janus kinase 2): inhibitor; biochemical pActivity 8.07
- JAK3 (Janus kinase 3): inhibitor; biochemical pActivity 7.04
- TYK2 (tyrosine kinase 2): biochemical pActivity 6.93
